glycine catabolic process
Nakaseomyces glabratus CBS 138, Gene Ontology annotations

The chemical reactions and pathways resulting in the breakdown of glycine.

Identifier: GO:0006546
Synonyms: glycine breakdown; glycine catabolism; glycine degradation
Parent terms: is a glycine metabolic process; is a amino acid catabolic process; is a proteinogenic amino acid catabolic process
Child terms with annotated genes: glycine decarboxylation via glycine cleavage system (1)
Aspect: biological process
Evidence codes: IEA electronic annotation

Genes annotated directly (2):
- CAGL0L00429g: acts upstream of or within, IEA
- GCV1 (glycine decarboxylase subunit T): acts upstream of or within, IEA

Further genes annotated to more specific terms (1):
CAGL0M12188g
